Cell type: Mast cells, Heart
Species: Homo sapiens
Database: singleCellBase
Papers: Cell atlas of the foetal Human heart and implications for autoimmune-mediated congenital heart block
Tissue: Heart

Markers, PMID 31589297 (3):
PRSS57, GATA2, TPSB2
